Organism: Xenopus tropicalis
Source: Gene Ontology annotations
Aspect: molecular function
Evidence codes: IEA electronic annotation

Genes annotated directly (2):
- apln: enables, IEA
- apela: enables, IEA

GO term: apelin receptor binding
Binding to an apelin receptor.
Identifier: GO:0031704
Synonyms: APJ receptor binding
Parent terms: is a neuropeptide receptor binding
